Canavan disease pathway
Homo sapiens, Rat Genome Database Pathway Ontology annotations

A rare autosomal recessive condition characterized by degeneration of the nervous system due to white matter vacuolization and demeylination. It results from defects in ASPA, aspartoacylase gene involved in several amino acid metabolic pathways.

Identifier: PW:0001417
Synonyms: Canavan-Van Bogaert-Bertrand disease pathway
Parent terms: is a neurodegenerative pathway; is a inborn error of brain metabolic pathway
Evidence codes: EXP inferred from experiment

Genes annotated directly: EXP from SMPDB (14):
ABAT, ADSL, ADSS1, ASL, ASNS, ASPA, ASRGL1, ASS1, CAD, DARS1, DDO, GAD1, IL4I1, NARS1
